Organism: Homo sapiens
Source: DSigDB
Evidence: text mining of abstracts

Genes named with it (9):
- BMAL1 (basic helix-loop-helix ARNT like 1): PMID 23185022, 20568980, 19929146, 21915348, 22824754, 22119060
- IL6 (interleukin 6): PMID 20820913, 20583996, 20583996, 22737143, 20730378
- INS (insulin): PMID 22864730, 21803287, 20305377, 23996678, 23185688
- MTR (5-methyltetrahydrofolate-homocysteine methyltransferase): PMID 20233116, 25037718, 24417802, 24531550, 23558379, 19895895
- PER2 (period circadian regulator 2): PMID 20205558, 23896777, 21559484, 21389307, 19929146, 20205554
- POMC (proopiomelanocortin): PMID 24365099, 21205934, 21359208, 23482706, 23482706
- RHO (rhodopsin): PMID 24550874, 21527266, 21819388, 20072786, 20220078, 24007400
- SET (SET nuclear proto-oncogene): PMID 21572189, 21572191, 20864781, 24936165, 24079326, 24065212
- SLC22A3 (solute carrier family 22 member 3): PMID 23132243, 23533168, 20823062, 23453809, 20621050, 23525019

Compound: aniracetam
